Organism: Homo sapiens
Source: Enrichr library Virus-Host PPI P-HIPSTer 2020
Set type: human proteins that interact, or are predicted to interact, with a virus or viral protein
Resource: http://phipster.org/

Genes (15):
SFN YWHAE YWHAG YWHAQ ATM GRB2 STAT3 BAG3 BRCA1 YWHAB ITGA4 YWHAZ YWHAH STAT1 SRC

Gene list: Human papillomavirus 135 transforming protein (gene: E6)
